optic artery
Danio rerio, Alliance of Genome Resources curated wild-type expression

The artery that carries blood to the eye.  It branches from the primitive internal carotid artery and enters the eye ventrally through the optic fissure.

Identifier: ZFA:0005044
Synonyms: optic arteries
Parent terms: is a artery; is a ocular blood vessel
Aspect: zebrafish anatomy

Genes expressed here (7):
- cdh5 (cadherin 5): (Pharyngula:Prim-25, RNA in situ) PMID:25969392
- iqgap2 (IQ motif containing GTPase activating protein 2): (Pharyngula:Prim-25, RNA in situ) PMID:26286209
- hey2 (hes related family bHLH transcription factor with YRPW motif 2): (Pharyngula:Prim-25, RNA in situ) PMID:25969392
- dll4 (delta like canonical Notch ligand 4): (Pharyngula:Prim-25, RNA in situ) PMID:25969392
- efnb2a (ephrin B2a): (Pharyngula:Prim-25, RNA in situ) PMID:25969392
- acvrl1 (activin A receptor like type 1): (Pharyngula:Prim-25, RNA in situ) PMID:25969392
- cyp1a (cytochrome P450, family 1, subfamily A): (Hatching:Long-pec, RNA in situ) PMID:28817646
